Organism: Canis lupus familiaris
Source: Gene Ontology annotations
Aspect: biological process
Evidence codes: IEA electronic annotation

Genes annotated directly (3):
- RAF1 (Raf-1 proto-oncogene, serine/threonine kinase): involved in, IEA
- GNAI1 (G protein subunit alpha i1): involved in, IEA
- CXCL8 (C-X-C motif chemokine ligand 8): involved in, IEA

GO term: interleukin-8-mediated signaling pathway
The series of molecular signals initiated by interleukin-8 binding to its receptor on the surface of a cell, and ending with the regulation of a downstream cellular process, e.g. transcription.
Identifier: GO:0038112
Synonyms: IL-8-mediated signaling pathway; interleukin-8-mediated signalling pathway
Parent terms: is a cytokine-mediated signaling pathway; part of cellular response to interleukin-8
